MRNA 3'-End Processing (GO:0031124)
Homo sapiens, Enrichr library GO Biological Process 2026

Set type: genes annotated to a Gene Ontology biological process
Resource: http://www.geneontology.org/

Genes (37):
CDC73, CLP1, CPSF1, CPSF2, CPSF3, CPSF4, CPSF6, CPSF7, CSTF2, CSTF3, FIP1L1, LEO1, LSM10, LSM11, MBLAC1, MTPAP, NCBP1, NCBP2, NUDT21, PAF1, PAPOLA, PAPOLG, PCF11, RBBP6, RPRD1A,
RPRD1B, RPRD2, SLBP, SSU72, SYMPK, TENT2, TENT4B, TUT1, WDR33, XRN2, ZCCHC8, ZNF473
